Gene list: DPPA4
Species: Homo sapiens
Database: Enrichr library BioPlex 2017
Set type: proteins that physically interact with the named protein or belong to its complex
Resource: http://bioplex.hms.harvard.edu/

Genes (16):
- NCCRP1 (NCCRP1, F-box associated domain containing)
- ECM1 (extracellular matrix protein 1)
- APOD (apolipoprotein D)
- L3MBTL3 (L3MBTL histone methyl-lysine binding protein 3)
- ALOX12B (arachidonate 12-lipoxygenase, 12R type)
- ADD2 (adducin 2)
- HAL (histidine ammonia-lyase)
- SNX9 (sorting nexin 9)
- SDR9C7 (short chain dehydrogenase/reductase family 9C member 7)
- SH3GL1 (SH3 domain containing GRB2 like 1, endophilin A2)
- RNASE7 (ribonuclease A family member 7)
- TGM1 (transglutaminase 1)
- TIGD5 (tigger transposable element derived 5)
- ADD1 (adducin 1)
- ALOXE3 (arachidonate epidermal lipoxygenase 3)
- SAMD1 (sterile alpha motif domain containing 1)
